# cytoplasmic dynein complex

Organism: Sus scrofa
Source: Gene Ontology annotations
Aspect: cellular component
Evidence codes: IBA biological aspect of ancestor; IEA electronic annotation

Any dynein complex with a homodimeric dynein heavy chain core that catalyzes movement along a microtubule. Cytoplasmic dynein complexes participate in many cytoplasmic transport activities in eukaryotes, such as mRNA localization, intermediate filament transport, nuclear envelope breakdown, apoptosis, transport of centrosomal proteins, mitotic spindle assembly, virus transport, kinetochore functions, and movement of signaling and spindle checkpoint proteins. Some complexes participate in intraflagellar transport. Subunits associated with the dynein heavy chain mediate association between dynein heavy chain and cargoes, and may include light chains and light intermediate chains.

Genes annotated directly (2):
- DYNC2I2 (dynein 2 intermediate chain 2): part of, IBA; IEA
- DYNLT2B (dynein light chain Tctex-type 2B): part of, IBA; IEA

Genes annotated directly: part of, IEA (6):
- SNX4 (sorting nexin 4)
- DYNLRB1 (dynein light chain roadblock-type 1)
- NUDCD3 (NudC domain containing 3)
- DYNC2H1 (dynein cytoplasmic 2 heavy chain 1)
- DYNC1I2 (dynein cytoplasmic 1 intermediate chain 2)
- DYNC1H1 (dynein cytoplasmic 1 heavy chain 1)

Genes annotated directly: part of, IEA; IBA (6):
- DYNC1LI1 (dynein cytoplasmic 1 light intermediate chain 1)
- DYNLRB2 (dynein light chain roadblock-type 2)
- DYNC2LI1 (dynein cytoplasmic 2 light intermediate chain 1)
- DYNC2I1 (dynein 2 intermediate chain 1)
- DYNC1I1 (dynein cytoplasmic 1 intermediate chain 1)
- DYNC1LI2 (dynein cytoplasmic 1 light intermediate chain 2)

Genes annotated directly: part of, IBA (6):
- DYNLT4 (dynein light chain Tctex-type 4)
- DYNLT3 (dynein light chain Tctex-type 3)
- DYNLT5 (dynein light chain Tctex-type family member 5)
- DYNLL2 (dynein light chain LC8-type 2)
- DYNLT2 (dynein light chain Tctex-type 2)
- DYNLT1 (dynein light chain Tctex-type 1)

Identifier: GO:0005868
Parent terms: is a dynein complex
